Organism: Rattus norvegicus
Source: miEAA, GO Annotations indirect mature

microRNAs (2):
- rno-miR-146a-5p
- rno-miR-29a-3p

microRNA set: regulation of hair follicle development (GO:0051797)
